Set: MP_ABNORMAL_TARSAL_BONE_MORPHOLOGY
Species: Mus musculus
Database: MSigDB 2026.2.Mm, Mammalian Phenotype Ontology
Description: any structural anomaly of any of the eight bones of the instep of the paw/foot: tibiale, talus, calcaneus, navicular, 3 cuneiform, and cuboid bones
Exact source: MP:0005104

Members (35):
Bmpr1b, Ccn3, Chst11, Cilk1, Cyp51, Fgfr1, Fign, Fmn1, Foxc1, Gdf5, Gdf6, Glce, Gli3, Hottip, Hoxa11, Hoxa13, Hoxd13, Hs6st1, Ids, Ift88, Jag2, Pitx1, Plagl1, Rab23, Scube3,
Slc10a7, Smad3, Sox11, Sox8, Tbx3, Tbx4, Tent5a, Zbtb16, Zeb1, Zic2
